Organism: Homo sapiens
Source: Orphanet rare diseases and associated genes

Associated genes (3):
- HPS3 (HPS3 biogenesis of lysosomal organelles complex 2 subunit 1): disease-causing germline mutation(s)
- HPS5 (HPS5 biogenesis of lysosomal organelles complex 2 subunit 2): disease-causing germline mutation(s)
- HPS6 (HPS6 biogenesis of lysosomal organelles complex 2 subunit 3): disease-causing germline mutation(s)

Disease: Hermansky-Pudlak syndrome due to BLOC-2 deficiency
A form of Hermansky-Pudlak syndrome characterized by syndromic ocular or oculocutaneous albinism which may present with bleeding diathesis and, in some cases, granulomatous colitis, but without neutropenia or pulmonary fibrosis as a complication.
Identifier: ORPHA:231512
Parent terms: is a Hermansky-Pudlak syndrome
